Organism: Homo sapiens
Source: Harmonizome dataset GO Cellular Component Annotations 2023
Set type: cellular component
Association: gene-cellular component associations from curated gene annotations
Measurement: association by literature curation

Genes (5):
- FOS (Fos proto-oncogene, AP-1 transcription factor subunit)
- JUN (Jun proto-oncogene, AP-1 transcription factor subunit)
- JUNB (JunB proto-oncogene, AP-1 transcription factor subunit)
- JUND (JunD proto-oncogene, AP-1 transcription factor subunit)
- NFATC2 (nuclear factor of activated T cells 2)

Gene set: transcription factor AP-1 complex
A heterodimeric transcription factor complex composed of proteins from the c-Fos, c-Jun, activating transcription factor (ATF) or JDP families. The subunits contain a basic leucine zipper (bZIP) domain that is essential for dimerization and DNA binding. Jun-Fos heterodimers bind preferentially to a heptamer consensus sequence (TPA responsive element (TRE)), whereas Jun-ATF dimers bind the cyclic AMP responsive element (CRE) to regulate transcription of target genes. (Gene Ontology, GO_0035976)
Link: http://amigo.geneontology.org/amigo/term/GO:0035976
